Organism: Pseudomonas aeruginosa PAO1
Source: Gene Ontology annotations
Aspect: biological process
Evidence codes: IGC genomic context; IMP mutant phenotype

Genes annotated directly (5):
- PA1807 (ABC transporter ATP-binding protein): involved in, IMP PMID:23979749
- PA1808 (ABC transporter permease): involved in, IGC PMID:23979749
- PA1809 (ABC transporter permease): involved in, IGC PMID:23979749
- PA1810 (ABC transporter): involved in, IMP PMID:23979749
- PA1811 (solute-binding protein): involved in, IMP PMID:23979749

Further genes annotated to more specific terms (13):
PA4505, PA3934, PA4500, PA4503, PA4498, PA2061, PA2060, PA5317, PA4496, PA4504, PA4502, PA4497, PA4506

GO term: oligopeptide transport
The directed movement of oligopeptides into, out of or within a cell, or between cells, by means of some agent such as a transporter or pore. Oligopeptides are molecules that contain a small number (2 to 20) of amino-acid residues connected by peptide linkages.
Identifier: GO:0006857
Parent terms: is a peptide transport; is a nitrogen compound transport
Child terms with annotated genes: oligopeptide transmembrane transport (9); dipeptide transport (10)
